microRNA set: positive regulation of 1-phosphatidylinositol 4-kinase activity (GO:0043128)
Species: Mus musculus
Database: miEAA, GO Annotations indirect mature

microRNAs (2):
- mmu-miR-301b-3p
- mmu-miR-541-5p
